Loeys-Dietz syndrome 1
Xenopus tropicalis, Alliance of Genome Resources disease annotations

A Loeys-Dietz syndrome that has material basis in heterozygous mutation in the TGFBR1 gene on chromosome 9q22.

Identifier: DOID:0070235
Synonyms: AAT5; familial thoracic aortic aneurysm 5; familial throacic aortic aneurysm 5; Furlong syndrome; LDS1; Loeys-Dietz syndrome, type 2A
Parent terms: is a Loeys-Dietz syndrome; is a thoracic aortic aneurysm
Evidence codes: IEA electronic annotation

Associated genes (1):
- tgfbr1 (transforming growth factor beta receptor I): implicated via orthology, IEA based on TGFBR1 (Hsa)
